# 2-(3-amino-3-carboxypropyl)histidine synthase activity

Organism: Candida parapsilosis CDC317
Source: Gene Ontology annotations
Aspect: molecular function
Evidence codes: IEA electronic annotation

Catalysis of the reaction S-adenosyl-L-methionine + L-histidine-[translation elongation factor 2] = S-methyl-5-thioadenosine + 2-[(3S)-3-amino-3-carboxypropyl]-L-histidine-[translation elongation factor 2].

Genes annotated directly (2):
- CPAR2_209950 (2-(3-amino-3-carboxypropyl)histidine synthase): enables, IEA
- CPAR2_402430 (uncharacterized protein): enables, IEA

Identifier: GO:0090560
Parent terms: is a transferase activity, transferring alkyl or aryl (other than methyl) groups
